Organism: Homo sapiens
Source: Human Phenotype Ontology gene annotations

Genes with this phenotype in their diseases (1):
- DKK1 (dickkopf Wnt signaling pathway inhibitor 1): Arnold-Chiari malformation type I (ORPHA:268882, frequent)

Phenotype: Abnormality of the eleventh cranial nerve
Abnormality of the eleventh cranial nerve.
Identifier: HP:0010825
Synonyms: Abnormality of cranial nerve XI; Abnormality of the accessory nerve
Parent terms: is a Abnormal cranial nerve morphology
